# Immunoglobulin C1-set

Organism: Homo sapiens
Source: Harmonizome dataset InterPro Predicted Protein Domain Annotations
Set type: protein domain
Association: protein-protein domain associations by sequence similarity to domain signatures
Measurement: association by computational motif search

Genes (41):
- CD1A (CD1a molecule)
- MR1 (major histocompatibility complex, class I-related)
- TAPBPL (TAP binding protein like)
- CD1C (CD1c molecule)
- HLA-C (major histocompatibility complex, class I, C)
- HLA-A (major histocompatibility complex, class I, A)
- HLA-DPA1 (major histocompatibility complex, class II, DP alpha 1)
- HLA-DQB1 (major histocompatibility complex, class II, DQ beta 1)
- FCGRT (Fc gamma receptor and transporter)
- LOC100509457
- TAPBP (TAP binding protein)
- HLA-DPB1 (major histocompatibility complex, class II, DP beta 1)
- HLA-F (major histocompatibility complex, class I, F)
- HLA-DRB5 (major histocompatibility complex, class II, DR beta 5)
- HLA-DQA2 (major histocompatibility complex, class II, DQ alpha 2)
- HLA-DRB1 (major histocompatibility complex, class II, DR beta 1)
- HLA-E (major histocompatibility complex, class I, E)
- AZGP1 (alpha-2-glycoprotein 1, zinc-binding)
- HLA-DMB (major histocompatibility complex, class II, DM beta)
- SIRPA (signal regulatory protein alpha)
- CD1B (CD1b molecule)
- HLA-G (major histocompatibility complex, class I, G)
- HLA-DRB4 (major histocompatibility complex, class II, DR beta 4)
- SIRPG (signal regulatory protein gamma)
- HLA-DRB3 (major histocompatibility complex, class II, DR beta 3)
- HLA-B (major histocompatibility complex, class I, B)
- MICB (MHC class I polypeptide-related sequence B)
- HLA-DOB (major histocompatibility complex, class II, DO beta)
- B2M (beta-2-microglobulin)
- IGLL1 (immunoglobulin lambda like polypeptide 1)
- MICA (MHC class I polypeptide-related sequence A)
- HLA-DRA (major histocompatibility complex, class II, DR alpha)
- CD1D (CD1d molecule)
- CD1E (CD1e molecule)
- IGLL5 (immunoglobulin lambda like polypeptide 5)
- HLA-DQB2 (major histocompatibility complex, class II, DQ beta 2)
- HFE (homeostatic iron regulator)
- HLA-DOA (major histocompatibility complex, class II, DO alpha)
- HHLA2 (HHLA2 member of B7 family)
- NCR3LG1 (natural killer cell cytotoxicity receptor 3 ligand 1)
- SIRPB1 (signal regulatory protein beta 1)

Link: https://www.ebi.ac.uk/interpro/entry/IPR003597
